# aspartic-type endopeptidase activity

Organism: Candida tropicalis MYA-3404
Source: Gene Ontology annotations
Aspect: molecular function
Evidence codes: IEA electronic annotation

Catalysis of the hydrolysis of internal, alpha-peptide bonds in a polypeptide chain by a mechanism in which a water molecule bound by the side chains of aspartic residues at the active center acts as a nucleophile.

Genes annotated directly: enables, IEA (16):
APR1, CTRG_00096, CTRG_00700, CTRG_02113, CTRG_02698, CTRG_02710, CTRG_02711, CTRG_03508, CTRG_03750, DDI1, SAP10, SAP30, SAP7, SAP8, SAP9, YPS7

Identifier: GO:0004190
Synonyms: aspartic endopeptidase activity
Parent terms: is a endopeptidase activity; is a aspartic-type peptidase activity
